# C1QTNF2

Organism: Homo sapiens
Source: Enrichr library BioPlex 2017
Set type: proteins that physically interact with the named protein or belong to its complex
Resource: http://bioplex.hms.harvard.edu/

Genes (22):
APPBP2 ARNT COL14A1 COL2A1 COL4A2 COL5A1 COL6A2 COLEC12 DCAF6 DMXL2 GNPAT GTF2F1 ITFG2 MCM5 MCMBP P3H3 P3H4 SELENOO SZT2 UBE2Q1 VHL WDCP
